# ERK1 and ERK2 cascade (GO:0070371)

Organism: Mus musculus
Source: miEAA, GO Annotations indirect mature

microRNAs (130):
mmu-miR-150-5p, mmu-miR-301b-3p, mmu-miR-1958, mmu-miR-466f-3p, mmu-miR-466n-5p, mmu-miR-29c-3p, mmu-miR-31-5p, mmu-miR-203-3p, mmu-miR-3473c, mmu-miR-1943-5p, mmu-miR-2183, mmu-miR-706, mmu-miR-466e-5p, mmu-miR-3097-5p, mmu-miR-466a-5p, mmu-miR-761, mmu-miR-451a, mmu-let-7c-5p, mmu-miR-3065-5p, mmu-miR-182-5p, mmu-miR-16-5p, mmu-miR-466p-3p, mmu-miR-669m-3p, mmu-miR-463-3p, mmu-miR-133a-3p,
mmu-miR-466j, mmu-let-7e-5p, mmu-miR-466n-3p, mmu-miR-29a-3p, mmu-miR-29b-3p, mmu-miR-466m-3p, mmu-miR-146b-5p, mmu-miR-223-3p, mmu-miR-1968-5p, mmu-miR-195a-5p, mmu-miR-466d-3p, mmu-miR-497a-5p, mmu-miR-881-3p, mmu-miR-362-3p, mmu-miR-466c-3p, mmu-miR-3473a, mmu-miR-362-5p, mmu-miR-882, mmu-miR-1187, mmu-miR-5107-5p, mmu-miR-340-5p, mmu-miR-338-3p, mmu-miR-703, mmu-miR-1983, mmu-miR-327,
mmu-miR-712-5p, mmu-miR-449a-5p, mmu-miR-124-5p, mmu-miR-883a-5p, mmu-miR-669f-3p, mmu-miR-345-3p, mmu-miR-466i-3p, mmu-miR-1190, mmu-miR-343, mmu-miR-20a-5p, mmu-miR-324-3p, mmu-miR-1907, mmu-miR-136-5p, mmu-miR-149-5p, mmu-miR-539-5p, mmu-miR-297b-3p, mmu-miR-494-3p, mmu-miR-466d-5p, mmu-miR-5116, mmu-miR-214-3p, mmu-miR-466l-5p, mmu-miR-202-3p, mmu-miR-1906, mmu-miR-466k, mmu-miR-381-3p,
mmu-miR-298-5p, mmu-miR-5110, mmu-miR-15a-5p, mmu-miR-206-3p, mmu-miR-466o-3p, mmu-miR-297a-5p, mmu-miR-122-5p, mmu-miR-378a-3p, mmu-miR-467f, mmu-miR-296-3p, mmu-miR-425-5p, mmu-miR-412-3p, mmu-miR-26a-5p, mmu-miR-590-3p, mmu-miR-18a-5p, mmu-miR-669m-5p, mmu-miR-27b-3p, mmu-miR-1a-3p, mmu-miR-1950, mmu-miR-155-5p, mmu-miR-539-3p, mmu-miR-124-3p, mmu-miR-329-3p, mmu-miR-467g, mmu-miR-181a-5p,
mmu-miR-466b-3p, mmu-miR-185-5p, mmu-miR-27a-3p, mmu-miR-17-5p, mmu-miR-15b-5p, mmu-miR-466i-5p, mmu-miR-1b-5p, mmu-miR-466m-5p, mmu-miR-346-3p, mmu-miR-21a-5p, mmu-let-7b-5p, mmu-miR-19b-3p, mmu-miR-30e-5p, mmu-miR-466a-3p, mmu-miR-466h-5p, mmu-miR-22-3p, mmu-miR-504-5p, mmu-miR-23b-3p, mmu-miR-24-3p, mmu-miR-466p-5p, mmu-miR-709, mmu-miR-9-5p, mmu-miR-3090-5p, mmu-miR-145a-5p, mmu-miR-758-3p,
mmu-miR-224-5p, mmu-miR-105, mmu-miR-466e-3p, mmu-miR-202-5p, mmu-miR-322-5p
